Phenotype: campaniform sensillum of anterior crossvein
Species: Drosophila melanogaster
Database: FlyBase phenotype annotations (phenotypic class, or the anatomical structure affected)
Description: Campaniform sensillum associated with the anterior cross vein and wing vein L3. It is a large circular sensillum, with a high profile and a distinct discontinuity between the dome and socket.
Identifier: FBbt:00004086
Synonyms: anterior crossvein campaniform sensillum; anterior crossvein sensillum campaniformium; sensillum campaniformium of anterior crossvein
Parent terms: is a wing campaniform sensillum; part of anterior crossvein

Genes whose perturbation gives this phenotype (5):
- ab (abrupt): ab<M1> PMID:28305413; ab<1> PMID:28305413
- ara (araucan): ara<DFM3> PMID:8620542
- en (engrailed): en<1>
- N (Notch): N<Ax-1> PMID:2209462; N<Ax-E2> PMID:2209462; N<Ax-59b> PMID:2209462; 2 more
- tt (tilt): tt<1> PMID:40747252
